GO term: lyase activity
Species: Drosophila melanogaster
Database: Gene Ontology annotations
Description: Catalysis of the cleavage of C-C, C-O, C-N and other bonds by other means than by hydrolysis or oxidation, or conversely adding a group to a double bond. They differ from other enzymes in that two substrates are involved in one reaction direction, but only one in the other direction. When acting on the single substrate, a molecule is eliminated and this generates either a new double bond or a new ring.
Identifier: GO:0016829
Parent terms: is a catalytic activity
Child terms with annotated genes: protoporphyrin ferrochelatase activity (1); carbon-carbon lyase activity (39); carbon-oxygen lyase activity (55); carbon-nitrogen lyase activity (11); carbon-sulfur lyase activity (4); carbon-halide lyase activity (1); phosphorus-oxygen lyase activity (31); protein-DNA covalent cross-linking activity (1)
Aspect: molecular function
Evidence codes: IEA electronic annotation

Genes annotated directly: enables, IEA (8):
CG10184, Fum1, Fum3, Fum4, Tsen34, Fum2, Dera, mal

Further genes annotated to more specific terms (135):
Ac13E, Ac3, Ac76E, Ac78C, ACXA, ACXB, ACXC, ACXD, ACXE, Adsl, Ald1, AlkB, amd, Argl, b, CAH1, CAH13, CAH14, CAH15, CAH16, CAH2, CAH3, CAH4, CAH5, CAH6,
CAH7, CAH8, CAH9, CAHbeta, CARPA, CARPB, Cbs, Cchl, CG10365, CG10738, CG11134, CG11474, CG11475, CG11986, CG1486, CG14881, CG2145, CG2540, CG2794, CG2811, CG31183, CG3216, CG32196, CG32301, CG32305,
CG33958, CG34357, CG4161, CG42637, CG4306, CG43373, CG5618, CG5793, CG6984, CG8745, CG8778, Coq4, Cth, Cyp4g1, Cyp4g15, Ddc, DJ-1alpha, Echs1, Eno, FASN1, FASN2, FASN3, FeCH, Gad1, GC,
Glo1, Gmd, GstD1, Gyc32E, Gyc76C, Gyc88E, Gyc89Da, Gyc89Db, Gycalpha99B, Gycbeta100B, Hacd1, Hacd2, Hacl, Hdc, HIPP1, Hmgcl, Irbp, Irp-1A, Irp-1B, Kyat, mAcon1, mAcon2, Mfe2, Mocs1, Mtpalpha,
Mvd, Naxd, Nthl1, Odc1, Odc2, Ogg1, Paics, Pal1, Pal2, Pbgs, Pcd, Pepck1, Pepck2, phr, phr6-4, Pisd, PolQ, Ppcdc, pr, r-l, RNaseX25, RpS3, rut, SamDC, Shmt,
Sply, Srr, Tdc1, Tdc2, Tina-1, Tsen2, Urod, Uros1, Uros2, Uxs
